# AMP kinase activity

Organism: Candidozyma auris
Source: Gene Ontology annotations
Aspect: molecular function
Evidence codes: IEA electronic annotation

Catalysis of the reaction: ATP + AMP = 2 ADP.

Genes annotated directly: enables, IEA (5):
- B9J08_001344
- CJI97_005581
- B9J08_001345
- CJI97_001259
- CJI97_001260

Identifier: GO:0004017
Synonyms: adenylate kinase activity
Parent terms: is a nucleoside monophosphate kinase activity
